# Urinary Bladder, Underactive

Organism: Homo sapiens
Source: DisGeNET, all sources
Class: Disease or Syndrome

Score below 0.1, mostly text-mined (20):
- BCHE (butyrylcholinesterase)
- FGL1 (fibrinogen like 1)
- HPS1 (HPS1 biogenesis of lysosomal organelles complex 3 subunit 1)
- PVR (PVR cell adhesion molecule)
- AP3B1 (adaptor related protein complex 3 subunit beta 1)
- TRPV4 (transient receptor potential cation channel subfamily V member 4)
- KLK3 (kallikrein related peptidase 3)
- BDNF (brain derived neurotrophic factor)
- CBLIF (cobalamin binding intrinsic factor)
- CXCL2 (C-X-C motif chemokine ligand 2)
- IL17A (interleukin 17A)
- NGF (nerve growth factor)
- P2RX1 (purinergic receptor P2X 1)
- PLAG1 (PLAG1 zinc finger)
- PROS1 (protein S)
- TRPV1 (transient receptor potential cation channel subfamily V member 1)
- NPEPPS (aminopeptidase puromycin sensitive)
- BCL2L10 (BCL2 like 10)
- PSAT1 (phosphoserine aminotransferase 1)
- P2RY12 (purinergic receptor P2Y12)

UMLS: C4704753
